# Limb-girdle muscle atrophy

Organism: Homo sapiens
Source: Human Phenotype Ontology gene annotations

Muscular atrophy affecting the muscles of the limb girdle.

Genes with this phenotype in their diseases (7):
- MORC2 (MORC family CW-type zinc finger 2): Autosomal dominant Charcot-Marie-Tooth disease type 2Z (ORPHA:466768, occasional)
- CRPPA (CDP-L-ribitol pyrophosphorylase A): Congenital muscular dystrophy without intellectual disability (ORPHA:370980, frequent)
- FKTN (fukutin): Congenital muscular dystrophy without intellectual disability (ORPHA:370980, frequent)
- SGCA (sarcoglycan alpha): autosomal recessive limb-girdle muscular dystrophy type 2D (OMIM:608099)
- FKRP (fukutin related protein): Congenital muscular dystrophy without intellectual disability (ORPHA:370980, frequent)
- POMT1 (protein O-mannosyltransferase 1): Congenital muscular dystrophy without intellectual disability (ORPHA:370980, frequent)
- DGUOK (deoxyguanosine kinase): Adult-onset multiple mitochondrial DNA deletion syndrome due to DGUOK deficiency (ORPHA:329314, frequent)

Further genes annotated to more specific terms (31):
- ACTA1 (actin alpha 1, skeletal muscle)
- ACTB (actin beta)
- ANO5 (anoctamin 5)
- CAPN3 (calpain 3)
- COL6A1 (collagen type VI alpha 1 chain)
- DAG1 (dystroglycan 1)
- DES (desmin)
- DPM3 (dolichyl-phosphate mannosyltransferase subunit 3, regulatory)
- EMD (emerin)
- FHL1 (four and a half LIM domains 1)
- FRG1 (FSHD region gene 1)
- GNE (glucosamine (UDP-N-acetyl)-2-epimerase/N-acetylmannosamine kinase)
- GYG1 (glycogenin 1)
- HNRNPA1 (heterogeneous nuclear ribonucleoprotein A1)
- HNRNPDL (heterogeneous nuclear ribonucleoprotein D like)
- LMNA (lamin A/C)
- MYH7 (myosin heavy chain 7)
- POGLUT1 (protein O-glucosyltransferase 1)
- POMT2 (protein O-mannosyltransferase 2)
- SGCB (sarcoglycan beta)
- SMN1 (survival of motor neuron 1, telomeric)
- SMN2 (survival of motor neuron 2, centromeric)
- SYNE1 (spectrin repeat containing nuclear envelope protein 1)
- SYNE2 (spectrin repeat containing nuclear envelope protein 2)
- TMEM43 (transmembrane protein 43)
- TPM3 (tropomyosin 3)
- TRAPPC11 (trafficking protein particle complex subunit 11)
- TRIM32 (tripartite motif containing 32)
- TRPV4 (transient receptor potential cation channel subfamily V member 4)
- UNC45B (unc-45 myosin chaperone B)
- VCP (valosin containing protein)

Identifier: HP:0003797
Synonyms: Wasting of limb-girdle muscle
Parent terms: is a Skeletal muscle atrophy; is a Abnormal appendicular muscle morphology
Child terms with annotated genes: Shoulder girdle muscle atrophy (16); Limb-girdle muscular dystrophy (17); Pelvic girdle amyotrophy (5)
